Organism: Mus musculus
Source: miEAA, GO Annotations indirect mature

microRNAs (125):
- mmu-miR-3082-5p
- mmu-miR-3074-5p
- mmu-miR-296-5p
- mmu-miR-136-5p
- mmu-miR-122-5p
- mmu-miR-9-5p
- mmu-miR-3089-5p
- mmu-miR-429-3p
- mmu-miR-672-5p
- mmu-miR-149-5p
- mmu-miR-344e-3p
- mmu-miR-466f-3p
- mmu-miR-466q
- mmu-miR-709
- mmu-miR-5101
- mmu-miR-2183
- mmu-miR-543-3p
- mmu-miR-425-5p
- mmu-miR-10b-5p
- mmu-miR-694
- mmu-miR-5133
- mmu-miR-129-1-3p
- mmu-miR-3085-3p
- mmu-miR-181d-5p
- mmu-miR-153-3p
- mmu-miR-92a-3p
- mmu-miR-329-3p
- mmu-miR-495-3p
- mmu-miR-1981-5p
- mmu-miR-3113-5p
- mmu-miR-669f-3p
- mmu-miR-208a-5p
- mmu-miR-27a-5p
- mmu-miR-3064-5p
- mmu-miR-467f
- mmu-miR-490-3p
- mmu-miR-1a-3p
- mmu-miR-466b-3p
- mmu-miR-7b-5p
- mmu-miR-546
- mmu-miR-466k
- mmu-miR-10a-5p
- mmu-miR-297c-5p
- mmu-miR-1948-3p
- mmu-miR-742-3p
- mmu-miR-383-5p
- mmu-miR-126a-3p
- mmu-miR-654-3p
- mmu-miR-297b-5p
- mmu-let-7b-5p
- mmu-miR-324-3p
- mmu-miR-466i-3p
- mmu-miR-181a-5p
- mmu-miR-181b-5p
- mmu-miR-452-3p
- mmu-miR-1192
- mmu-miR-466i-5p
- mmu-miR-217-5p
- mmu-miR-3475-3p
- mmu-miR-17-5p
- mmu-miR-541-5p
- mmu-miR-1198-5p
- mmu-miR-5127
- mmu-miR-363-3p
- mmu-miR-134-5p
- mmu-miR-717
- mmu-miR-590-3p
- mmu-miR-344d-3p
- mmu-miR-24-3p
- mmu-miR-29b-3p
- mmu-miR-301b-3p
- mmu-miR-137-3p
- mmu-miR-200c-3p
- mmu-miR-223-3p
- mmu-let-7c-5p
- mmu-let-7a-5p
- mmu-miR-133a-3p
- mmu-miR-181c-5p
- mmu-miR-712-5p
- mmu-miR-690
- mmu-miR-29a-3p
- mmu-miR-150-5p
- mmu-miR-466d-5p
- mmu-miR-340-5p
- mmu-miR-5126
- mmu-miR-1971
- mmu-miR-615-5p
- mmu-miR-3970
- mmu-miR-20a-5p
- mmu-miR-693-3p
- mmu-miR-143-5p
- mmu-miR-377-3p
- mmu-miR-139-5p
- mmu-miR-370-3p
- mmu-miR-470-5p
- mmu-miR-5114
- mmu-miR-804
- mmu-miR-1896
- mmu-miR-3101-5p
- mmu-miR-466l-5p
- mmu-miR-683
- mmu-miR-125b-5p
- mmu-miR-206-3p
- mmu-miR-138-5p
- mmu-miR-410-3p
- mmu-miR-145a-5p
- mmu-miR-466n-3p
- mmu-miR-669c-3p
- mmu-miR-1195
- mmu-miR-129-2-3p
- mmu-miR-129-5p
- mmu-miR-200b-3p
- mmu-miR-466c-3p
- mmu-miR-350-3p
- mmu-miR-30e-5p
- mmu-miR-205-5p
- mmu-miR-669m-3p
- mmu-miR-21a-5p
- mmu-miR-26a-5p
- mmu-miR-362-3p
- mmu-miR-493-3p
- mmu-miR-124-5p
- mmu-miR-297a-5p
- mmu-miR-7a-5p
- mmu-miR-466p-3p

microRNA set: stem cell population maintenance (GO:0019827)
